# interleukin-6 receptor binding

Organism: Rattus norvegicus
Source: Gene Ontology annotations
Aspect: molecular function
Evidence codes: IDA direct assay; IEA electronic annotation; ISO sequence orthology; ISS sequence or structural similarity

Binding to an interleukin-6 receptor.

Genes annotated directly (7):
- Adam17 (ADAM metallopeptidase domain 17): enables, ISO
- Cntf (ciliary neurotrophic factor): enables, ISO
- Erap1 (endoplasmic reticulum aminopeptidase 1): enables, ISS; ISO
- Il6 (interleukin 6): contributes to, ISO | enables, IDA PMID:12604335; IDA PMID:16413512; IEA; ISO
- Il6r (interleukin 6 receptor): contributes to, ISO
- Il6st (interleukin 6 cytokine family signal transducer): contributes to, ISO
- Pycard (PYD and CARD domain containing): enables, IEA; ISO

Identifier: GO:0005138
Parent terms: is a cytokine receptor binding; is a growth factor receptor binding
